Gene list: integrin-mediated signaling pathway (GO:0007229)
Species: Drosophila melanogaster
Database: FlyEnrichr library GO Biological Process GeneRIF Predicted zscore
Set type: genes predicted for the term from their co-expression with genes already linked to it

Genes (90):
- ihog (interference hedgehog)
- shg (shotgun)
- N (Notch)
- ci (cubitus interruptus)
- Nup98-96 (Nucleoporin 98-96kD)
- bowl (brother of odd with entrails limited)
- mew (multiple edematous wings)
- ft (fat)
- pk (prickle)
- dally (division abnormally delayed)
- Tollo (tollo)
- ptc (patched)
- fng (fringe)
- Plp (Pericentrin-like protein)
- Nrx-IV (Neurexin IV)
- sano (serrano)
- kel (kelch)
- DCP2 (Decapping protein 2)
- Wnt4 (Wnt oncogene analog 4)
- Kdm2 (Lysine demethylase 2)
- Fas3 (Fasciclin 3)
- Ask1 (Apoptotic signal-regulating kinase 1)
- magu (magu)
- uif (uninflatable)
- so (sine oculis)
- fj (four-jointed)
- kug (kugelei)
- tud (tudor)
- Dredd (Death related ced-3/Nedd2-like caspase)
- 18w (18 wheeler)
- gbb (glass bottom boat)
- Inx2 (Innexin 2)
- pon (partner of numb)
- Tak1 (TGF-beta activated kinase 1)
- Bruce (BIR repeat containing ubiquitin-conjugating enzyme)
- how (held out wings)
- sd (scalloped)
- Stat92E (Signal-transducer and activator of transcription protein at 92E)
- crb (crumbs)
- sev (sevenless)
- sinu (sinuous)
- pain (painless)
- qsm (quasimodo)
- rols (rolling pebbles)
- RhoGEF2 (Rho guanine nucleotide exchange factor 2)
- sas (stranded at second)
- kkv (krotzkopf verkehrt)
- Duox (Dual oxidase)
- Tnks (tankyrase)
- Chc (Clathrin heavy chain)
- Cad96Ca (Cadherin 96Ca)
- tkv (thickveins)
- PlexA (Plexin A)
- vari (varicose)
- klar (klarsicht)
- cno (canoe)
- fra (frazzled)
- dlp (dally-like)
- Rok (Rho kinase)
- rhea (rhea)
- ttk (tramtrack)
- gukh (GUK-holder)
- ec (echinus)
- Src42A (Src oncogene at 42A)
- Cirl (Calcium-independent receptor for alpha-latrotoxin)
- Ser (Serrate)
- unc-45 (uncoordinated 45)
- wnd (wallenda)
- ed (echinoid)
- mirr (mirror)
- ds (dachsous)
- cher (cheerio)
- Gli (Gliotactin)
- ck (crinkled)
- Nrg (Neuroglian)
- wg (wingless)
- AdamTS-A (ADAM metallopeptidase with thrombospondin type 1 motif A)
- Dhc64C (Dynein heavy chain 64C)
- mth (methuselah)
- Rac2 (Rac2)
- mib1 (mind bomb 1)
- fw (furrowed)
- Dg (Dystroglycan)
- mTor (mechanistic Target of rapamycin)
- Ptp10D (Protein tyrosine phosphatase 10D)
- Dad (Daughters against dpp)
- mys (myospheroid)
- Cad99C (Cadherin 99C)
- fz2 (frizzled 2)
- T48 (Transcript 48)
